GO0031985 golgi cisterna
Homo sapiens, miEAA, miRWalk GO mature

microRNAs (12):
- hsa-miR-16-5p
- hsa-miR-155-5p
- hsa-miR-484
- hsa-miR-21-5p
- hsa-let-7b-5p
- hsa-miR-142-3p
- hsa-miR-615-3p
- hsa-miR-744-5p
- hsa-miR-15a-5p
- hsa-miR-103a-3p
- hsa-miR-1296-5p
- hsa-miR-24-3p
